xylitol
Homo sapiens, DSigDB

Evidence: PubChem bioassay activity

Targets (2):
- MBD2 (methyl-CpG binding domain protein 2)
- TRA (T cell receptor alpha locus)
